Organism: Homo sapiens
Source: Enrichr library Tabula Sapiens
Set type: marker genes of a cell type
Resource: https://tabula-sapiens-portal.ds.czbiohub.org/

Genes (99):
- RPS4X (ribosomal protein S4 X-linked)
- RPLP2 (ribosomal protein lateral stalk subunit P2)
- RPL14 (ribosomal protein L14)
- RPS15 (ribosomal protein S15)
- EEF1A1 (eukaryotic translation elongation factor 1 alpha 1)
- APOD (apolipoprotein D)
- COL3A1 (collagen type III alpha 1 chain)
- MT-CO3 (mitochondrially encoded cytochrome c oxidase III)
- ZFP36 (ZFP36 zinc finger CCCH-type)
- RPS3 (ribosomal protein S3)
- RPL35A (ribosomal protein L35a)
- FN1 (fibronectin 1)
- ID3 (inhibitor of DNA binding 3)
- CEBPD (CCAAT enhancer binding protein delta)
- RPL34 (ribosomal protein L34)
- GSN (gelsolin)
- RPS29 (ribosomal protein S29)
- MT-ND1 (mitochondrially encoded NADH dehydrogenase 1)
- FTH1 (ferritin heavy chain 1)
- RPS3A (ribosomal protein S3A)
- RPL36 (ribosomal protein L36)
- RPL21 (ribosomal protein L21)
- COL1A1 (collagen type I alpha 1 chain)
- MYOC (myocilin)
- HSPA1B (heat shock protein family A (Hsp70) member 1B)
- RPL30 (ribosomal protein L30)
- RPS27A (ribosomal protein S27a)
- TPT1 (tumor protein, translationally-controlled 1)
- RPS8 (ribosomal protein S8)
- RPL18A (ribosomal protein L18a)
- RPS23 (ribosomal protein S23)
- RPL39 (ribosomal protein L39)
- MT-CYB (mitochondrially encoded cytochrome b)
- PRELP (proline and arginine rich end leucine rich repeat protein)
- RPS13 (ribosomal protein S13)
- S100A6 (S100 calcium binding protein A6)
- RPS6 (ribosomal protein S6)
- RPS9 (ribosomal protein S9)
- PTGDS (prostaglandin D2 synthase)
- RPL19 (ribosomal protein L19)
- RPS2 (ribosomal protein S2)
- RPS19 (ribosomal protein S19)
- RPL8 (ribosomal protein L8)
- IGFBP6 (insulin like growth factor binding protein 6)
- JUN (Jun proto-oncogene, AP-1 transcription factor subunit)
- RPS25 (ribosomal protein S25)
- RPL35 (ribosomal protein L35)
- RPL18 (ribosomal protein L18)
- MT-ND3 (mitochondrially encoded NADH dehydrogenase 3)
- MT-ND2 (mitochondrially encoded NADH dehydrogenase 2)
- FOS (Fos proto-oncogene, AP-1 transcription factor subunit)
- MT-ATP6 (mitochondrially encoded ATP synthase 6)
- RPL7A (ribosomal protein L7a)
- RPL9 (ribosomal protein L9)
- THBS4 (thrombospondin 4)
- VIM (vimentin)
- RPS15A (ribosomal protein S15a)
- RPL37A (ribosomal protein L37a)
- RPL41 (ribosomal protein L41)
- HSPA1A (heat shock protein family A (Hsp70) member 1A)
- RPL32 (ribosomal protein L32)
- MT-ND5 (mitochondrially encoded NADH dehydrogenase 5)
- RPL37 (ribosomal protein L37)
- CCDC80 (coiled-coil domain containing 80)
- RPL3 (ribosomal protein L3)
- COMP (cartilage oligomeric matrix protein)
- DCN (decorin)
- RPS27 (ribosomal protein S27)
- RPL12 (ribosomal protein L12)
- FTL (ferritin light chain)
- RPS11 (ribosomal protein S11)
- RPS14 (ribosomal protein S14)
- RPL29 (ribosomal protein L29)
- RPS18 (ribosomal protein S18)
- CCN2 (cellular communication network factor 2)
- RPL23A (ribosomal protein L23a)
- RPL26 (ribosomal protein L26)
- RPL28 (ribosomal protein L28)
- MT-CO1 (mitochondrially encoded cytochrome c oxidase I)
- LGALS1 (galectin 1)
- RPL15 (ribosomal protein L15)
- PTMA (prothymosin alpha)
- MT2A (metallothionein 2A)
- MT-CO2 (mitochondrially encoded cytochrome c oxidase II)
- RPS16 (ribosomal protein S16)
- RPL11 (ribosomal protein L11)
- RPS28 (ribosomal protein S28)
- COL6A3 (collagen type VI alpha 3 chain)
- RPLP1 (ribosomal protein lateral stalk subunit P1)
- MGP (matrix Gla protein)
- RPS24 (ribosomal protein S24)
- COL6A1 (collagen type VI alpha 1 chain)
- TIMP3 (TIMP metallopeptidase inhibitor 3)
- HSP90AA1 (heat shock protein 90 alpha family class A member 1)
- B2M (beta-2-microglobulin)
- RPL13A (ribosomal protein L13a)
- EIF1 (eukaryotic translation initiation factor 1)
- MT-ND4 (mitochondrially encoded NADH dehydrogenase 4)
- TMSB10 (thymosin beta 10)

Gene set: Muscle-tendon Cell
